GO term: somatostatin receptor activity
Species: Xenopus laevis
Database: Gene Ontology annotations
Description: Combining with somatostatin to initiate a change in cell activity. Somatostatin is a peptide hormone that regulates the endocrine system by signaling via G protein-coupled somatostatin receptors. Somatostatin has two active forms produced by proteolytic cleavage: a 14 amino acid peptide (SST-14) and a 28 amino acid peptide (SST-28).
Identifier: GO:0004994
Synonyms: GHIH receptor activity; growth hormone-inhibiting hormone receptor activity; somatotrophin release inhibiting factor receptor activity; SRIF receptor activity; SST receptor activity
Parent terms: is a neuropeptide receptor activity
Aspect: molecular function
Evidence codes: IEA electronic annotation

Genes annotated directly: enables, IEA (10):
- sstr1.L (somatostatin receptor 1 L homeolog)
- sstr1.S (somatostatin receptor 1 S homeolog)
- sstr2.L (somatostatin receptor 2 L homeolog)
- sstr2.S (somatostatin receptor 2 S homeolog)
- sstr3.L (somatostatin receptor 3 L homeolog)
- sstr3.S (somatostatin receptor 3 S homeolog)
- sstr4.L (somatostatin receptor 4 L homeolog)
- sstr4.S (somatostatin receptor 4 S homeolog)
- sstr5.L (somatostatin receptor 5 L homeolog)
- sstr5.S (somatostatin receptor 5 S homeolog)
